LRRC61 (Homo sapiens): relations recorded in curated interaction databases

LRRC61 interacts with BAG6 (IntAct) [PMID 32814053]; C1orf216 (IntAct/BioGRID) [PMID 32296183]; CARM1 (BioGRID) [PMID 33961781]; CDK5RAP2 (BioGRID) [PMID 33957083]; CIP2A (BioGRID) [PMID 33961781]; COL26A1 (IntAct) [PMID 32814053]; CUX1 (BioGRID) [PMID 33957083]; DNAJC27 (BioGRID) [PMID 33961781]; DNALI1 (IntAct) [PMID 32814053]; EFHC1 (IntAct/BioGRID) [PMID 32296183]; ENKD1 (IntAct/BioGRID) [PMID 32296183]; FAM184A (BioGRID) [PMID 33957083, 33961781]; FAM222B (IntAct/BioGRID) [PMID 32296183]; FKBP8 (BioGRID) [PMID 33957083]; FLNC (BioGRID) [PMID 33961781]; HGS (IntAct/BioGRID) [PMID 32296183]; ICAM5 (IntAct) [PMID 32814053]; INPPL1 (BioGRID) [PMID 33961781]; KLF11 (IntAct) [PMID 32814053]; LSAMP (IntAct) [PMID 32814053]; MOV10 (BioGRID) [PMID 22658674]; NDUFAF4 (BioGRID) [PMID 33957083]; NDUFS1 (IntAct) [PMID 32814053]; NEDD1 (BioGRID) [PMID 33961781]; NUDT19 (BioGRID) [PMID 33957083].
LRRC61 interacts with NUP58 (IntAct) [PMID 32814053]; OGA (BioGRID) [PMID 33957083]; PI4K2B (BioGRID) [PMID 33961781]; PKN1 (IntAct/BioGRID) [PMID 32296183]; PLEKHA1 (BioGRID) [PMID 33961781]; POLD1 (BioGRID) [PMID 33957083]; RABEP2 (BioGRID) [PMID 33961781]; RPAP1 (BioGRID) [PMID 33957083]; SIK2 (BioGRID) [PMID 33961781]; SLC3A2 (BioGRID) [PMID 33957083]; SNRPE (BioGRID) [PMID 33957083]; SNX1 (BioGRID) [PMID 33957083, 33961781]; SNX5 (BioGRID) [PMID 33957083]; SNX6 (BioGRID) [PMID 33957083]; SUGT1 (IntAct) [PMID 25036637]; TARS2 (BioGRID) [PMID 33957083]; TEX264 (BioGRID) [PMID 33957083]; TGFBRAP1 (BioGRID) [PMID 33961781]; TLN1 (BioGRID) [PMID 33957083]; TNIP1 (BioGRID) [PMID 33957083]; TRIM25 (BioGRID) [PMID 29117863]; TRIP13 (IntAct/BioGRID) [PMID 19060904]; TYK2 (BioGRID) [PMID 33961781]; VCL (BioGRID) [PMID 33957083]; VPS11 (BioGRID) [PMID 33961781].
LRRC61 interacts with WRAP73 (BioGRID) [PMID 33957083]; YME1L1 (BioGRID) [PMID 33957083].